Gene set: MORC1
Species: Homo sapiens
Database: Harmonizome dataset Pathway Commons Protein-Protein Interactions
Description: MORC family CW-type zinc finger 1. This gene encodes the human homolog of mouse morc and like the mouse protein it is testis-specific. Mouse studies support a testis-specific function since only male knockout mice are infertile; infertility is the only apparent defect. These studies further support a role for this protein early in spermatogenesis, possibly by affecting entry into apoptosis because testis from knockout mice show greatly increased numbers of apoptotic cells. [provided by RefSeq, Jan 2009] (NCBI Entrez Gene Database, 27136)
Link: http://www.ncbi.nlm.nih.gov/gene/27136
Set type: interacting protein
Association: protein-protein associations from low-throughput or high-throughput protein-protein interaction data
Measurement: association by data aggregation

Genes (2):
UBC, VCL
